Organism: Xenopus tropicalis
Source: Gene Ontology annotations
Aspect: biological process
Evidence codes: IEA electronic annotation

Genes annotated directly (1):
- u2af2 (U2 small nuclear RNA auxiliary factor 2): acts upstream of or within, IEA

Further genes annotated to more specific terms (5):
- fshr (follicle stimulating hormone receptor)
- lhcgr (luteinizing hormone/choriogonadotropin receptor)
- lhb (luteinizing hormone subunit beta)
- cyp19a1 (cytochrome P450 family 19 subfamily A member 1)
- fshb (follicle stimulating hormone subunit beta)

GO term: female sex differentiation
The establishment of the sex of a female organism by physical differentiation.
Identifier: GO:0046660
Parent terms: is a sex differentiation; part of multicellular organism development
Child terms with annotated genes: development of primary female sexual characteristics (5)
